# HP_LUPUS_ANTICOAGULANT

Organism: Homo sapiens
Source: MSigDB 2026.2.Hs, Human Phenotype Ontology

Lupus anticoagulant. Presence of lupus anticoagulant (LA) autoantibodies. LA represent a heterogeneous group of autoantibodies, IgG, IgM, or a mixture of both classes, that interfere with standard phospholipid-based coagulant tests (this is only an in vitro phenomenon, LA do not cause reduction of coagulation in vivo). The antibodies are directed against plasma proteins which also bind to phospholipid surfaces. [PMID:27331311]

Members (8):
ADA2, IRAK1, LYN, SAT1, SPP1, STAT4, TNFAIP3, TRAF3

Exact source: HP:0025343
